BLOC-3 complex
Gallus gallus, Gene Ontology annotations

A protein complex required for the biogenesis of specialized organelles of the endosomal-lysosomal system, such as melanosomes and platelet dense granules. The human complex contains the Hps1 and Hps4 proteins.

Identifier: GO:0031085
Parent terms: is a BLOC complex
Aspect: cellular component
Evidence codes: IBA biological aspect of ancestor; IEA electronic annotation

Genes annotated directly (2):
- HPS1 (HPS1, biogenesis of lysosomal organelles complex 3 subunit 1): part of, IBA; IEA
- HPS4 (HPS4, biogenesis of lysosomal organelles complex 3 subunit 2): part of, IBA; IEA
